regulation of vasculogenesis
Macaca mulatta, Gene Ontology annotations

Any process that modulates the frequency, rate or extent of vasculogenesis.

Identifier: GO:2001212
Synonyms: regulation of vascular morphogenesis
Parent terms: is a regulation of cell differentiation
Regulates: regulates vasculogenesis
Child terms with annotated genes: negative regulation of vasculogenesis (1); positive regulation of vasculogenesis (9)
Aspect: biological process
Evidence codes: IEA electronic annotation

Genes annotated directly (2):
- EMP2 (epithelial membrane protein 2): involved in, IEA
- HEY2 (hes related family bHLH transcription factor with YRPW motif 2): involved in, IEA

Further genes annotated to more specific terms (10):
- ASB4 (ankyrin repeat and SOCS box containing 4)
- CD34 (CD34 molecule)
- DSP (desmoplakin)
- KDR (kinase insert domain receptor)
- RAP1A (RAP1A, member of RAS oncogene family)
- RAPGEF2 (Rap guanine nucleotide exchange factor 2)
- RIN2 (Ras and Rab interactor 2)
- RRAS (RAS related)
- TMEM100 (transmembrane protein 100)
- UCN2 (urocortin 2)
